# autosomal recessive nonsyndromic deafness 77

Organism: Xenopus laevis
Source: Alliance of Genome Resources disease annotations
Evidence codes: IEA electronic annotation

An autosomal recessive nonsyndromic deafness that is characterized by postlingual onset with moderate to profound, progressive hearing loss and has material basis in mutation in the LOXHD1 gene on chromosome 18q21.

Associated genes (2):
- loxhd1.S (lipoxygenase homology PLAT domains 1 S homeolog): implicated via orthology, IEA based on LOXHD1 (Hsa)
- loxhd1.L (llipoxygenase homology PLAT domains 1 L homeolog): implicated via orthology, IEA based on LOXHD1 (Hsa)

Identifier: DOID:0110525
Synonyms: autosomal recessive deafness 77; autosomal recessive deafness type 77; AUTOSOMAL RECESSIVE NONSYNDROMIC HEARING LOSS 77; DFNB77
Parent terms: is a autosomal recessive nonsyndromic deafness
